Disease: facioscapulohumeral muscular dystrophy 2
Species: Mus musculus
Database: Alliance of Genome Resources disease annotations
Description: A facioscapulohumeral muscular dystrophy that has material basis in digenic inheritance of a heterozygous mutation in the SMCHDI gene on 18p11.32 and a haplotype on chromosome 4 that is permissive for DUX4 expression.
Identifier: DOID:0111193
Synonyms: facioscapulohumeral muscular dystrophy 1B; facioscapulohumeral muscular dystrophy 2, digenic; facioscapulohumeral muscular dystrophy, type 1B; facioscapulohumeral muscular dystrophy, type 2; FSHD1B; FSHD2
Parent terms: is a digenic disease; is a facioscapulohumeral muscular dystrophy
Evidence codes: IEA electronic annotation

Associated genes (1):
- Smchd1 (SMC hinge domain containing 1): implicated via orthology, IEA based on SMCHD1 (Hsa)
